D930020B18Rik
Mus musculus, miEAA, miRTarBase mature

microRNAs (7):
mmu-miR-5119, mmu-miR-5101, mmu-miR-706, mmu-miR-3074-5p, mmu-miR-379-5p, mmu-miR-1193-5p, mmu-miR-691
